Set: trachea morphogenesis (GO:0060439)
Species: Drosophila melanogaster
Database: FlyEnrichr library GO Biological Process GeneRIF Predicted zscore
Set type: genes predicted for the term from their co-expression with genes already linked to it

Genes (70):
mirr, dally, sano, TBPH, PlexB, Cad96Ca, pod1, fw, fra, Tollo, sinu, ft, Inx3, Nrx-IV, wnd, ogre, uif, dlp, Gli, mthl5, Cirl, N, grn, Dg, fz2,
fj, emc, Rac2, robo2, drl, Tnks, esn, InR, wg, rols, Traf4, hh, hid, Src42A, ec, Inx2, fz, kug, ptc, Fas3, brk, noc, zip, sd, Psi,
knk, Nrg, jing, vn, ci, bowl, grh, trn, tara, kkv, salm, shg, Dlish, CtBP, ed, EcR, Wnt5, nkd, hbs, 18w
